Kinase: PTK7 (protein tyrosine kinase 7 (inactive))
Species: Homo sapiens
Database: KEA3, HIPPIE library
Content: binding partners from HIPPIE

Interacting proteins (46):
ATP1B4, BTNL8, CDC14A, CLNK, CTDSP2, CTNNB1, DUSP10, DUSP15, DUSP18, DUSP19, DUSP21, DUSP26, DUSP29, FLNB, HNRNPL, HSCB, ILKAP, LAMP1, MTMR1, MTMR10, MTMR6, MTMR9, NTRK1, NUCLEOLIN, PPM1A,
PPM1B, PPM1F, PPM1G, PPM1K, PPP3CA, PPP3CB, PTEN, PTK7, PTPN11, PTPN12, PTPN6, PTPN7, PTPRO, PTPRR, RNF4, RYK, STYX, TMEM17, TPTE, TPTE2, TSHR
